regulation of calcium-mediated signaling
Xenopus tropicalis, Gene Ontology annotations

Any process that modulates the frequency, rate or extent of calcium-mediated signaling, the process in which a cell uses calcium ions to convert an extracellular signal into a response.

Identifier: GO:0050848
Synonyms: regulation of calcium-mediated signalling
Parent terms: is a regulation of intracellular signal transduction
Regulates: regulates calcium-mediated signaling
Child terms with annotated genes: negative regulation of calcium-mediated signaling (1); positive regulation of calcium-mediated signaling (1); regulation of calcineurin-mediated signaling (3); regulation of CAMKK-AMPK signaling cascade (1)
Aspect: biological process
Evidence codes: IBA biological aspect of ancestor; ISS sequence or structural similarity

Genes annotated directly (2):
- cmklr1 (chemerin chemokine-like receptor 1): involved in, IBA
- rgn (regucalcin): acts upstream of or within, ISS | involved in, IBA

Further genes annotated to more specific terms (4):
c7h10orf71, chp1, efhb, htt
